Relations of Homo sapiens PTK6 in curated interaction databases, through Pathway Commons

PTK6 interacts with ACTN3 (IntAct/BioGRID) [PMID 32296183]; ADAM15 (BioGRID) [PMID 18296648]; ANKRD55 (IntAct/BioGRID) [PMID 32296183]; APP (BioGRID) [PMID 21832049]; AR (IntAct/BioGRID) [PMID 24728074]; ATAD3A (IntAct/BioGRID) [PMID 31980649]; CBLB (IntAct/BioGRID) [PMID 32296183]; CCDC33 (IntAct/BioGRID) [PMID 25416956, 31515488]; CCT2 (IntAct/BioGRID) [PMID 31980649]; CCT3 (IntAct/BioGRID) [PMID 25852190, 31980649]; CCT4 (IntAct/BioGRID) [PMID 25852190, 31980649]; CCT5 (IntAct/BioGRID) [PMID 31980649]; CCT6A (IntAct/BioGRID) [PMID 31980649]; CCT7 (IntAct/BioGRID) [PMID 31980649]; CCT8 (IntAct/BioGRID) [PMID 25852190, 31980649]; CDC37 (IntAct/BioGRID) [PMID 31980649]; DDX17 (IntAct/BioGRID) [PMID 31980649, 32296183]; DDX5 (IntAct/BioGRID) [PMID 31980649]; DNAJA1 (IntAct/BioGRID) [PMID 31980649]; DNAJA2 (IntAct/BioGRID) [PMID 31980649]; DOK1 (BioGRID) [PMID 22974441]; DTX3 (IntAct/BioGRID) [PMID 32296183]; EEF1B2 (IntAct/BioGRID) [PMID 31980649]; EFHC2 (IntAct/BioGRID) [PMID 25416956, 31515488, 32296183]; EGFR (IntAct/BioGRID/HPRD) [PMID 8940083, 16273093, 22973453].
PTK6 interacts with EPAS1 (BioGRID) [PMID 23928995]; ERBB2 (IntAct/DIP/BioGRID) [PMID 18719096, 20700126, 22973453]; ERBB3 (IntAct/BioGRID/HPRD) [PMID 11114724, 16273093, 22973453]; ERBB4 (BioGRID) [PMID 22973453]; EXOC5 (IntAct/BioGRID) [PMID 25416956, 32296183]; FANCD2 (BioGRID) [PMID 31180492]; FCHO1 (IntAct/BioGRID) [PMID 25416956, 31515488]; FGFR1 (BioGRID) [PMID 22974441]; GAB1 (IntAct/BioGRID) [PMID 24728074]; GPNMB (IntAct/DIP) [PMID 26751287]; HIF1A (BioGRID) [PMID 23928995, 26751287]; HNRNPC (IntAct/BioGRID) [PMID 31980649]; HNRNPCL1 (IntAct/BioGRID) [PMID 31980649]; HNRNPL (BioGRID) [PMID 28611215]; HNRNPM (IntAct/BioGRID) [PMID 31980649]; HNRNPR (IntAct/BioGRID) [PMID 31980649]; HSP90AA1 (IntAct/BioGRID) [PMID 22939624, 31980649]; HSP90AB1 (IntAct/BioGRID) [PMID 22939624, 31980649]; HSP90AB3P (IntAct/BioGRID) [PMID 31980649]; HSPA1A (BioGRID) [PMID 31980649]; HSPA1B (BioGRID) [PMID 31980649]; HSPA5 (IntAct/BioGRID) [PMID 31980649]; HSPA6 (IntAct/BioGRID) [PMID 31980649]; HSPA7 (BioGRID) [PMID 31980649]; HSPA8 (IntAct/BioGRID) [PMID 31980649].
PTK6 interacts with HSPA9 (IntAct/BioGRID) [PMID 31980649]; HSPB1 (IntAct/BioGRID) [PMID 31980649]; HSPD1 (IntAct/BioGRID) [PMID 31980649]; HTT (IntAct) [PMID 17500595, 32814053]; IKZF3 (IntAct) [PMID 32296183]; IRS1 (BIND) [PMID 15870689]; IRS4 (BIND) [PMID 15870689]; KHDRBS1 (IntAct/BioGRID/HPRD) [PMID 10913193, 31980649]; KHDRBS2 (IntAct/BioGRID) [PMID 25416956, 31515488]; KIAA1217 (IntAct/BioGRID) [PMID 32296183]; KIT (IntAct/BioGRID) [PMID 24728074]; LINC01139 (BioGRID) [PMID 26751287]; MAT2A (IntAct/BioGRID) [PMID 31980649]; MEIS2 (IntAct/BioGRID) [PMID 32296183]; MET (IntAct/BioGRID) [PMID 24728074]; MKRN3 (IntAct/BioGRID) [PMID 32296183]; MYC (BioGRID) [PMID 35013218]; MYCN (BioGRID) [PMID 35013218]; MYOZ3 (IntAct/BioGRID) [PMID 32296183]; OR2A4 (BioGRID) [PMID 33961781]; PITX1 (IntAct/BioGRID) [PMID 32296183]; POLR2A (BioGRID) [PMID 23928995]; PRDM6 (IntAct/BioGRID) [PMID 32296183]; PRKAR1A (IntAct/BioGRID) [PMID 31980649]; RBM39 (BioGRID) [PMID 28302793].
PTK6 interacts with REL (IntAct/BioGRID) [PMID 25416956]; RNF11 (BioGRID) [PMID 31985874]; SFPQ (IntAct) [PMID 19439179]; SGPL1 (IntAct/BioGRID) [PMID 31980649]; SLA (IntAct/BioGRID) [PMID 32296183]; SLC25A1 (IntAct/BioGRID) [PMID 31980649]; SNRNP200 (IntAct/BioGRID) [PMID 31980649]; SOCS3 (BioGRID) [PMID 22547065]; SPRR2A (BioGRID) [PMID 36736316]; SPRR2B (BioGRID) [PMID 36736316]; SPRR2D (BioGRID) [PMID 36736316]; SPRR2E (BioGRID) [PMID 36736316]; SPRR2F (BioGRID) [PMID 36736316]; SPRR2G (BioGRID) [PMID 36736316]; STAP2 (BioGRID/HPRD) [PMID 10980601]; STX17 (BioGRID) [PMID 33961781]; TCP1 (IntAct/BioGRID) [PMID 25852190, 31980649]; TECR (IntAct/BioGRID) [PMID 31980649]; TRIM25 (BioGRID) [PMID 29117863]; TUBA1B (IntAct/BioGRID) [PMID 31980649]; TUBA4A (IntAct/BioGRID) [PMID 31980649]; TUBB (IntAct/BioGRID) [PMID 31980649]; TUBB4B (IntAct/BioGRID) [PMID 31980649]; UQCRQ (IntAct/BioGRID) [PMID 31980649]; WASL (IntAct/BioGRID) [PMID 25416956].
PTK6 interacts with YTHDF2 (IntAct/BioGRID) [PMID 31980649]; YTHDF3 (IntAct/BioGRID) [PMID 31980649]; ZNF341 (IntAct/BioGRID) [PMID 32296183].